Organism: Homo sapiens
Source: Harmonizome dataset Pathway Commons Protein-Protein Interactions
Set type: interacting protein
Association: protein-protein associations from low-throughput or high-throughput protein-protein interaction data
Measurement: association by data aggregation

Genes (2335):
AAK1, AAMP, AASS, ABCA1, ABCA9, ABCB1, ABCB7, ABCD3, ABCF1, ABCF3, ABLIM1, ABLIM3, ABRA, ACACA, ACACB, ACADM, ACAT1, ACIN1, ACOT8, ACOT9, ACOX1, ACSL3, ACTA1, ACTA2, ACTB,
ACTBL2, ACTC1, ACTG1, ACTG2, ACTL6A, ACTN1, ACTN2, ACTN4, ACTR1A, ACTR2, ACTR3, ADAMTS20, ADAR, ADIPOR1, ADNP, ADRM1, AFAP1, AFDN, AFG2A, AFG2B, AFG3L2, AGBL1, AGK, AGL, AGO1,
AGO2, AGO3, AGPAT1, AGPS, AGRN, AHCY, AHNAK, AHNAK2, AHSA1, AIFM1, AIFM2, AIMP1, AIMP2, AJAP1, AJUBA, AKAP1, AKAP8, AKAP8L, ALB, ALCAM, ALDH18A1, ALDH1B1, ALDH2, ALDH3A2, ALDH9A1,
ALDOA, ALDOC, ALPK3, ALYREF, AMOTL2, AMPD1, ANAPC1, ANAPC2, ANAPC7, ANGPT2, ANK2, ANKAR, ANKFY1, ANLN, ANP32A, ANXA1, ANXA11, ANXA2, ANXA4, ANXA6, ANXA7, AP1B1, AP1M2, AP2A1, AP2A2,
AP2B1, AP2M1, AP2S1, AP3B1, AP3B2, AP3D1, AP4B1, APBB1IP, APC, API5, APLP1, APOB, APOBEC3B, AQR, ARAP1, ARCN1, ARF1, ARF4, ARF5, ARFGAP1, ARFGEF2, ARFIP1, ARG1, ARGLU1, ARHGAP1,
ARHGAP17, ARHGAP21, ARHGAP32, ARHGEF1, ARHGEF11, ARHGEF12, ARHGEF2, ARHGEF6, ARID1A, ARID4B, ARID5B, ARL1, ARPC1A, ARPC2, ARPC3, ARPC4, ARPC5, ARPC5L, ARR3, ARRB1, ARRB2, ARSB, ASAH1, ASCL2, ASH2L,
ASPH, ASPM, ASS1, ATAD1, ATAD3A, ATAD3B, ATG16L1, ATG3, ATG4A, ATG4B, ATG7, ATM, ATP1A1, ATP1A2, ATP1B1, ATP2A2, ATP5F1A, ATP5F1B, ATP5F1C, ATP5F1D, ATP5MF, ATP5MG, ATP5PB, ATP5PD, ATP5PO,
ATP6V1D, ATP6V1G2, ATR, ATRX, AURKA, AURKB, AZGP1, AZI2, B2M, B4GALT1, BABAM1, BACH2, BAG4, BAHCC1, BASP1, BAZ1A, BCAP31, BCAR1, BCAS2, BCKDHA, BCL2L2-PABPN1, BCL7C, BCLAF1, BCR, BEND5,
BICRA, BID, BLM, BMP2K, BOLA2, BPNT1, BPTF, BRCA1, BRD10, BRD2, BRD4, BRD7, BRD8, BRIX1, BRWD1, BSN, BTAF1, BTK, BUB1, BUB1B, BUB3, BYSL, BZW1, BZW2, C18orf32,
C1QBP, C4A, C4orf17, C8orf33, CAB39, CACNA1G, CAD, CALB1, CALB2, CALCOCO2, CALD1, CALM1, CALML5, CALR, CALU, CAMK1D, CAMK2D, CAMK2G, CAMKK2, CAND1, CANX, CAPG, CAPN1, CAPNS1, CAPRIN1,
CAPZA1, CAPZA2, CAPZB, CARD10, CARM1, CAT, CAV1, CAV2, CAVIN1, CAVIN3, CBFB, CBLB, CBR1, CBR3, CBS, CBX3, CBX5, CCAR1, CCDC86, CCM2L, CCN1, CCNB1, CCNT1, CCT2, CCT3,
CCT4, CCT5, CCT6A, CCT7, CCT8, CD59, CD81, CDC16, CDC20, CDC23, CDC26, CDC27, CDC37, CDC42, CDC42EP1, CDC5L, CDC73, CDIPT, CDK1, CDK11A, CDK11B, CDK12, CDK13, CDK2AP1, CDK3,
CDK4, CDK5RAP2, CDK7, CDK9, CDKN2AIP, CDSN, CDV3, CDYL, CENPF, CENPV, CEP170, CEP290, CEP55, CEP57, CEP76, CEPT1, CFAP91, CFL1, CFL2, CHAF1B, CHCHD1, CHCHD3, CHD1L, CHD3, CHD4,
CHD7, CHD8, CHEK1, CHERP, CHLSN, CHMP2A, CHTF18, CHTOP, CHUK, CIRBP, CIZ1, CKAP4, CKAP5, CKB, CKM, CKMT1A, CLASP1, CLEC11A, CLIC1, CLIC4, CLINT1, CLIP1, CLNS1A, CLP1, CLSTN1,
CLTA, CLTB, CLTC, CLTCL1, CNGA3, CNMD, CNN3, CNOT1, CNOT10, CNOT11, CNOT12, CNOT3, CNOT4, CNP, CNTN5, CNTNAP2, COA6, COL8A1, COPA, COPB1, COPB2, COPE, COPG1, COPG2, COPRS,
COPS3, COPS5, COPS6, CORO1B, CORO1C, COXFA4, CPA1, CPAP, CPLX1, CPNE1, CPNE3, CPNE8, CPSF1, CPSF2, CPSF3, CPSF4, CPSF6, CPSF7, CPT1A, CRISPLD2, CRKL, CROCC, CRYZ, CSDE1, CSE1L,
CSF1, CSK, CSMD2, CSN2, CSNK1A1L, CSNK2A1, CSNK2A2, CSNK2B, CSPP1, CSTA, CSTB, CSTF3, CTBP1, CTNNA1, CTNND1, CTPS1, CTR9, CTSA, CTSD, CTTN, CUL1, CUL2, CUL3, CUL4A, CUL4B,
CUL5, CUL9, CWC15, CYBA, CYC1, CYP2C8, CYP2U1, CYP4Z2P, DACT1, DAP3, DAPK3, DARS1, DAZAP1, DBN1, DCD, DCTN1, DCTN2, DCUN1D1, DDAH1, DDB1, DDOST, DDR1, DDRGK1, DDX1, DDX17,
DDX18, DDX19A, DDX19B, DDX20, DDX21, DDX23, DDX24, DDX27, DDX39A, DDX39B, DDX3X, DDX41, DDX42, DDX46, DDX47, DDX5, DDX50, DDX51, DDX52, DDX54, DDX56, DDX6, DENND3, DENND6B, DEPDC7,
DGAT2L7P, DGKE, DGKG, DGKH, DGKZ, DHRS2, DHRS4, DHX15, DHX16, DHX30, DHX36, DHX57, DHX58, DHX8, DHX9, DIAPH1, DIAPH3, DIDO1, DIMT1, DIP2B, DIRAS2, DKC1, DLAT, DLD, DLST,
DMAP1, DMD, DNAAF4, DNAH3, DNAH8, DNAJA1, DNAJA2, DNAJA3, DNAJB1, DNAJB11, DNAJB12, DNAJB6, DNAJC10, DNAJC13, DNAJC7, DNM1, DNM1L, DNM2, DOCK1, DOCK2, DOCK5, DOCK7, DOCK8, DOK1, DOK7,
DPF2, DPM1, DPY30, DPYSL2, DRC4, DRG1, DSC1, DSC2, DSG1, DSG4, DSP, DST, DTD1, DTYMK, DUSP15, DUT, DYNC1H1, DYNC1I2, DYNC1LI1, DYNC1LI2, DYNC2H1, DYNLL1, DYNLRB1, E2F1, EBNA1BP2,
ECH1, ECPAS, ECSIT, ECT2, EDC4, EEA1, EEF1A1, EEF1A1P5, EEF1A2, EEF1B2, EEF1D, EEF1G, EEF2, EEFSEC, EFTUD2, EGFR, EHD1, EHD4, EHHADH, EHMT1, EIF2AK2, EIF2AK4, EIF2B4, EIF2D, EIF2S1,
EIF2S2, EIF2S3, EIF3A, EIF3B, EIF3C, EIF3D, EIF3E, EIF3F, EIF3G, EIF3H, EIF3I, EIF3K, EIF3L, EIF3M, EIF4A1, EIF4A2, EIF4A3, EIF4B, EIF4ENIF1, EIF4G1, EIF4G2, EIF4H, EIF5A, EIF5A2, EIF5AL1,
EIF5B, EIF6, ELAVL1, ELF2, ELFN1, ELP1, EMD, EMG1, ENAH, ENGASE, ENO1, ENO2, ENO3, EP400, EPB41, EPB41L3, EPC1, EPDR1, EPPK1, EPRS1, EPS8L2, ERAL1, ERBB2, ERBB3, ERBIN,
ERC1, ERC2, ERCC1, ERCC3, ERCC6L, ERH, ERP44, ERRFI1, ESF1, ETF1, ETFA, ETV3, ETV6, EWSR1, EXOC1, EXOC2, EXOC3, EXOC4, EXOC5, EXOC7, EXOSC1, EXOSC10, EXOSC2, EXOSC3, EXOSC4,
EXOSC5, EXOSC6, EXOSC9, EZR, F7, F8, FAF1, FAF2, FAM117B, FAM120A, FAM91A1, FANCD2, FANCI, FANCM, FAR1, FASN, FASTKD1, FASTKD2, FAU, FBL, FBXO2, FBXO22, FBXO25, FBXW7, FBXW8,
FEN1, FER, FERMT1, FERMT3, FGFBP1, FH, FHL2, FHOD1, FIP1L1, FLCN, FLG, FLG2, FLII, FLNA, FLNB, FLNC, FN1, FNIP1, FOSL1, FOSL2, FOXC2, FOXK1, FOXK2, FOXP1, FRMD6,
FRMPD4, FSCN1, FTO, FTSJ3, FUBP1, FUBP3, FUS, FXR1, FYCO1, FYN, FYTTD1, FZD10, FZR1, G3BP1, G3BP2, GABARAP, GABARAPL1, GABARAPL2, GABRR1, GAK, GANAB, GAPDH, GAR1, GARS1, GART,
GATAD2A, GATAD2B, GCDH, GCN1, GDI1, GDI2, GEMIN2, GEMIN4, GEMIN5, GEMIN6, GFAP, GFPT1, GGH, GLA, GLO1, GM2A, GMDS, GMFB, GMPPA, GMPS, GNA14, GNAI1, GNAI2, GNAS, GNB1,
GNB2, GNB3, GNB4, GNL3, GNPAT, GOLGA2, GOLGB1, GPAA1, GPC4, GPC6, GPHN, GPI, GPR158, GPRC5A, GPS2, GRB10, GRB2, GRB7, GRM7, GRSF1, GRWD1, GSDME, GSK3A, GSK3B, GSN,
GSPT1, GSTM1, GSTM3, GSTP1, GTF2I, GTF3C1, GTF3C2, GTF3C3, GTF3C4, GTF3C5, GTPBP1, GTPBP4, GUCA1A, GUCY2D, GUCY2F, GUK1, GULP1, GYG1, GYS1, H1-0, H1-1, H1-10, H1-2, H1-5, H1-6,
H2AC13, H2AC19, H2AC21, H2AC4, H2AC7, H2AX, H2AZ1, H2AZ2, H2BC13, H2BC14, H2BC17, H2BC21, H2BC7, H2BC9, H3-3A, H3-4, H3C2, H4C6, HACD3, HACL2, HADHA, HADHB, HASPIN, HAT1, HAUS1,
HAUS2, HAUS7, HBA2, HBS1L, HCFC2, HCLS1, HDAC1, HDAC2, HDAC6, HDLBP, HEBP1, HELLS, HERC2, HIC2, HIGD1A, HIP1R, HIRA, HIRIP3, HK1, HLA-A, HLA-B, HLTF, HMGB1, HNRNPA0, HNRNPA1,
HNRNPA2B1, HNRNPA3, HNRNPAB, HNRNPC, HNRNPCL1, HNRNPD, HNRNPDL, HNRNPF, HNRNPH1, HNRNPH2, HNRNPH3, HNRNPK, HNRNPL, HNRNPM, HNRNPR, HNRNPU, HNRNPUL1, HNRNPUL2, HOXA10, HOXB5, HOXC10, HP1BP3, HPRT1, HRNR, HSD17B10,
HSD17B4, HSDL2, HSP90AA1, HSP90AA2P, HSP90AB1, HSP90AB2P, HSP90B1, HSPA12A, HSPA1B, HSPA1L, HSPA2, HSPA4, HSPA4L, HSPA5, HSPA6, HSPA7, HSPA8, HSPA9, HSPB1, HSPD1, HSPE1, HSPH1, HTATSF1, HTR7, HTRA1,
HUWE1, HYOU1, IARS1, ICAM1, IDH3A, IDH3B, IDH3G, IDS, IFI16, IGF2BP1, IGF2BP2, IGF2BP3, IGHG1, IGHG2, IGHM, IGKV1-5, IGSF8, IK, IKBKE, IKZF2, IL16, IL1B, IL4R, ILF2, ILF3,
ILK, IMMT, IMP3, IMPDH2, INA, INSM1, INTS1, INTS12, INTS13, INTS3, INTS6, INTS8, IPO13, IPO4, IPO5, IPO7, IPO9, IQCB1, IQCE, IQGAP1, IQGAP2, IQGAP3, IQSEC1, IRAK1, IRGQ,
IRS4, ITGA11, ITGAL, ITGB4, ITPK1, ITPR3, JUN, JUP, KALRN, KANK2, KANSL1, KARS1, KBTBD6, KCNAB1, KCNG3, KCNH2, KCTD12, KCTD3, KDM1A, KEAP1, KHDRBS1, KHSRP, KIAA0319, KIF11, KIF12,
KIF20B, KIF21A, KIF25, KIF26A, KIF27, KIF2C, KIF3A, KIF4A, KIFBP, KLB, KLF10, KLHL12, KMT2A, KMT2C, KMT2D, KMT5C, KNDC1, KNL1, KPNA1, KPNA2, KPNA4, KPNB1, KRT1, KRT10, KRT13,
KRT14, KRT15, KRT16, KRT17, KRT18, KRT19, KRT2, KRT24, KRT27, KRT3, KRT31, KRT33B, KRT35, KRT4, KRT5, KRT6A, KRT6B, KRT6C, KRT7, KRT71, KRT73, KRT75, KRT76, KRT77, KRT78,
KRT8, KRT80, KRT82, KRT85, KRT9, KTI12, KTN1, KYAT3, LAMB2, LANCL1, LARP1, LARP4, LARP4B, LARS1, LAS1L, LBR, LBX2, LCN12, LDHA, LDHAL6A, LDHB, LDLRAP1, LENG9, LEO1, LETM2,
LGALS1, LGALS2, LGALS3BP, LGALS7B, LGMN, LIMA1, LIMS1, LIN7A, LLGL1, LMNA, LMO7, LONP1, LOX, LPCAT2, LRP11, LRP1B, LRP4, LRPPRC, LRRC1, LRRC15, LRRC40, LRRC47, LRRC59, LRRFIP2, LRRK2,
LRWD1, LSM2, LTA, LTN1, LTV1, LUC7L2, LUZP1, LYAR, LYN, LYZ, MACF1, MAD1L1, MAG, MAGEB10, MAGED1, MAGED2, MAGEE2, MAGI1, MAP1A, MAP1B, MAP1LC3A, MAP1LC3B, MAP1S, MAP2K2, MAP2K3,
MAP2K4, MAP2K7, MAP3K1, MAP3K11, MAP3K14, MAP3K5, MAP3K7, MAP4, MAP7, MAP7D1, MAPK1, MAPK14, MAPK8, MAPKAP1, MAPRE1, MAPT, MARCKS, MARK1, MARK2, MARK3, MARK4, MARS1, MASP1, MAST4, MAT2A,
MATN4, MATR3, MAX, MBD3, MCCC2, MCF2L2, MCM3, MCM4, MCM5, MCM7, MCTP2, MDH1, MDH2, MDM2, MDN1, ME2, MED12, MED12L, MED16, MED4, MELK, MET, METTL13, MFAP4, MFGE8,
MFHAS1, MGRN1, MIB1, MICALL2, MICU1, MIDEAS, MIF, MIPEP, MLEC, MLH1, MLH3, MLKL, MMP2, MMS19, MOB1A, MOGS, MORF4L1, MORF4L2, MOV10, MPP2, MPRIP, MRE11, MRGBP, MRM1, MRPL12,
MRPL14, MRPL16, MRPL48, MRPL53, MRPL9, MRPS11, MRPS14, MRPS16, MRPS17, MRPS18B, MRPS2, MRPS22, MRPS23, MRPS27, MRPS28, MRPS31, MRPS34, MRPS35, MRPS7, MRPS9, MRTFA, MSH2, MSH3, MSH6, MSR1,
MTA2, MTA3, MTAP, MTDH, MTFMT, MTHFD1, MTHFD1L, MTPN, MTREX, MTRF1, MUC3A, MUC5AC, MVP, MYBBP1A, MYC, MYCBP2, MYH1, MYH10, MYH14, MYH9, MYL12A, MYL12B, MYL6, MYLK2, MYO15B,
MYO18A, MYO1A, MYO1B, MYO1C, MYO1D, MYO3B, MYO5C, MYO6, MYO9A, MYO9B, MYOCD, MZT2B, NAA10, NABP2, NACA, NACC1, NAIP, NAP1L1, NAP1L4, NAT10, NAV2, NAV3, NBN, NBR1, NCALD,
NCAPD2, NCAPD3, NCAPG, NCAPH, NCBP1, NCOA5, NCOA6, NCOA7, NCOR1, NCOR2, NDC80, NDUFA5, NDUFA8, NDUFAF3, NDUFS1, NDUFS2, NDUFS3, NEDD4, NEDD8, NEFM, NEK1, NEK9, NELFB, NELFCD, NELFE,
NEXN, NF1, NFIC, NFIL3, NFKB1, NFKB2, NIBAN2, NIF3L1, NIP7, NIPBL, NIPSNAP1, NIPSNAP2, NISCH, NKRF, NKTR, NLRX1, NME1, NOA1, NOC3L, NOLC1, NOM1, NOMO2, NONO, NOP10, NOP14,
NOP16, NOP2, NOP53, NOP56, NOP9, NPC1L1, NPM1, NPR1, NPTX2, NQO2, NR2C2, NR2F2, NR2F6, NRDC, NRG1, NRXN3, NSF, NSMAF, NSUN2, NSUN5, NUAK1, NUCB2, NUCLEOLIN, NUDC, NUDT1,
NUDT16L1, NUDT21, NUDT3, NUF2, NUMA1, NUP107, NUP133, NUP153, NUP155, NUP188, NUP210, NUP214, NUP37, NUP88, NUP93, NUP98, NXF1, OAT, OBSCN, OFD1, OLA1, OPA1, OPHN1, ORC2, ORC3,
OTUD4, OXCT1, OXSR1, P3H1, P4HA1, P4HB, PABIR2, PABPC1, PABPC3, PABPC4, PABPN1, PACS1, PADI2, PAFAH1B1, PAICS, PAIP2, PAK1, PAK4, PAK5, PALD1, PARP1, PARP4, PARVA, PARVB, PAWR,
PAXIP1, PBRM1, PCBD1, PCBP1, PCBP2, PCBP3, PCF11, PCMT1, PCNA, PCNT, PCP4, PCP4L1, PDCD6, PDCD6IP, PDE4D, PDHA2, PDHB, PDIA3, PDIA4, PDIA6, PDLIM4, PDLIM7, PDPK1, PDS5B, PDXK,
PDZD2, PEA15, PEBP1, PEF1, PELO, PELP1, PES1, PEX1, PEX10, PEX13, PEX14, PEX16, PEX19, PEX2, PEX3, PEX5, PFDN2, PFDN4, PFKFB3, PFKM, PFKP, PFN1, PFN2, PGAM1, PGAM2,
PGAM4, PGD, PGK1, PHB1, PHB2, PHF20, PHF5A, PHF6, PHGDH, PHKA2, PHLDA1, PHLDB2, PICALM, PIGK, PIGS, PIGT, PIK3C2A, PIK3CA, PIK3CB, PIK3R1, PIK3R2, PIK3R3, PIK3R4, PIM1, PIP,
PITX2, PKM, PKN1, PKN2, PKP1, PKP3, PLA1A, PLA2G4A, PLEC, PLEKHH1, PLK1, PLOD1, PLOD2, PLOD3, PLRG1, PLS3, PML, PNN, PNPLA6, POF1B, POFUT2, POGZ, POLD1, POLE, POLG,
POLR1A, POLR1B, POLR1C, POLR1E, POLR1F, POLR1G, POLR2A, POLR2B, POLR2C, POLR2E, POLR2I, POLR3A, POLR3D, POLR3E, POP1, POP4, POTEKP, PPA1, PPA2, PPFIA1, PPIA, PPIP5K2, PPL, PPM1A, PPM1B,
PPM1D, PPP1CA, PPP1CB, PPP1CC, PPP1R10, PPP1R12A, PPP1R9B, PPP2CA, PPP2R1A, PPP2R1B, PPP2R2A, PPP2R2B, PPP2R3B, PPP3CA, PPP3CB, PPP3R1, PPP6C, PPP6R3, PPT1, PRCC, PRDX1, PRDX2, PRDX3, PRDX4, PRDX6,
PREX2, PRG4, PRH2, PRKAA1, PRKAA2, PRKAB1, PRKAB2, PRKACA, PRKAG1, PRKAG2, PRKAR1B, PRKAR2A, PRKCA, PRKCD, PRKCI, PRKCSH, PRKCZ, PRKDC, PRKN, PRMT1, PRMT5, PRP4K, PRPF19, PRPF3, PRPF38B,
PRPF39, PRPF4, PRPF40A, PRPF6, PRPF8, PRPH, PRPS1, PRR11, PRRC2A, PRRC2C, PSMA1, PSMA2, PSMA3, PSMA4, PSMA5, PSMA6, PSMA7, PSMB1, PSMB2, PSMB3, PSMB4, PSMB5, PSMB6, PSMB7, PSMC1,
PSMC2, PSMC3, PSMC4, PSMC5, PSMC6, PSMD1, PSMD11, PSMD12, PSMD13, PSMD2, PSMD3, PSMD4, PSMD6, PSMD7, PSMD8, PSME3, PSME4, PSPC1, PSTPIP2, PTBP1, PTBP2, PTBP3, PTCD3, PTCH2, PTGES2,
PTK2B, PTMA, PTPN11, PTPN14, PTRH2, PUF60, PUM1, PUM2, PURA, PUS1, PWP1, PYCR3, PYGL, QARS, QDPR, QPCT, QPCTL, RAB11FIP5, RAB14, RAB15, RAB1A, RAB33B, RAB35, RAB39A, RAB3C,
RAB3GAP2, RAB7A, RAB8B, RAC1, RACGAP1, RACK1, RAD18, RAD21, RAD50, RAE1, RAF1, RAG1, RAI14, RALGAPA1, RALY, RAN, RANBP2, RANBP6, RANBP9, RANGAP1, RAP1A, RARS1, RASSF1, RASSF5, RAVER1,
RBBP4, RBBP5, RBBP6, RBBP7, RBFA, RBFOX2, RBM10, RBM12B, RBM14, RBM15, RBM15B, RBM17, RBM22, RBM23, RBM26, RBM28, RBM3, RBM34, RBM39, RBM4, RBM42, RBM45, RBM4B, RBM7, RBMS2,
RBMX, RBMXL2, RBPJ, RCBTB1, RCC2, RCN1, RCN2, RCOR1, RCOR3, RDX, RFC1, RFC2, RFC3, RFC4, RFC5, RFX1, RFX5, RFX7, RGS3, RIF1, RIMS2, RIN3, RING1, RIOK1, RNF130,
RNF17, RNF2, RNF32-DT, RNGTT, RNH1, RNMT, RNPS1, RO60, ROBO2, ROCK1, ROCK2, RPA1, RPA2, RPA3, RPF2, RPL10, RPL10A, RPL10L, RPL11, RPL12, RPL13, RPL13A, RPL14, RPL15, RPL17,
RPL18, RPL18A, RPL19, RPL21, RPL22, RPL23, RPL23A, RPL24, RPL26, RPL26L1, RPL27, RPL27A, RPL28, RPL3, RPL30, RPL31, RPL32, RPL34, RPL35, RPL35A, RPL36, RPL37A, RPL38, RPL4, RPL5,
RPL6, RPL7, RPL7A, RPL7L1, RPL8, RPLP0, RPLP0P6, RPLP1, RPLP2, RPN1, RPN2, RPP30, RPRD2, RPS10, RPS11, RPS12, RPS13, RPS14, RPS15, RPS15A, RPS16, RPS17, RPS18, RPS19, RPS2,
RPS20, RPS21, RPS23, RPS24, RPS25, RPS26, RPS27, RPS27A, RPS27L, RPS28, RPS29, RPS3, RPS3A, RPS4X, RPS4Y1, RPS5, RPS6, RPS6KA1, RPS6KA3, RPS6KA4, RPS6KA6, RPS6KB2, RPS7, RPS8, RPS9,
RPSA, RPTN, RRBP1, RRM1, RRP1, RRP12, RRP1B, RRS1, RSL1D1, RTCA, RTCB, RTN4, RTRAF, RUNX1, RUNX2, RUVBL1, RUVBL2, RXRB, S100A10, S100A11, S100A16, S100A2, S100A6, S100A8, S100A9,
SACK1H, SACS, SAFB, SAFB2, SAG, SAMD9L, SAMHD1, SARS1, SART1, SBNO2, SCAF8, SCIN, SCO2, SCRIB, SCYL2, SDC3, SDF2L1, SDF4, SDHA, SDHB, SDK1, SEC11C, SEC13, SEC16A, SEC23A,
SEC23B, SEC24A, SEC24B, SEC24C, SEC31B, SEC61A1, SEH1L, SENP3, SEPTIN7, SEPTIN9, SERBP1, SERPINB12, SERPINB13, SERPINB2, SERPINB3, SERPINB4, SERPINH1, SET, SETX, SF3A1, SF3A2, SF3A3, SF3B1, SF3B2, SF3B3,
SF3B4, SF3B5, SFI1, SFN, SFPQ, SGO2, SGPL1, SH3BGRL2, SH3BP4, SH3RF1, SHANK2, SHC1, SHE, SHMT1, SHMT2, SHOC2, SHROOM3, SIAH1, SIK2, SIK3, SIMC1, SIN3A, SIPA1L3, SIRT2, SKA1,
SKP1, SLC16A1, SLC1A3, SLC25A1, SLC25A10, SLC25A11, SLC25A12, SLC25A13, SLC25A3, SLC25A4, SLC25A5, SLC25A6, SLC3A2, SLC5A3, SLIRP, SLIT2, SLK, SLTM, SMAD1, SMAD2, SMARCA2, SMARCA4, SMARCA5, SMARCAD1, SMARCB1,
SMARCC1, SMARCC2, SMARCD1, SMARCE1, SMC1A, SMC2, SMC3, SMC4, SMC6, SMCHD1, SMN2, SMTN, SMU1, SMYD4, SNAPC4, SNCA, SND1, SNRNP200, SNRNP27, SNRNP40, SNRNP70, SNRPA, SNRPA1, SNRPB, SNRPB2,
SNRPC, SNRPD1, SNRPD2, SNRPD3, SNRPE, SNRPF, SNRPG, SNU13, SNUPN, SNW1, SNX12, SNX19, SNX2, SOS1, SOX15, SOX2, SPATA24, SPATA31E1, SPATA31H1, SPECC1, SPECC1L, SPEG, SPEN, SPG7, SPIN1,
SPIN3, SPINDOC, SPR, SPTA1, SPTAN1, SPTBN1, SPTLC1, SQOR, SQSTM1, SREK1, SRP14, SRP19, SRP54, SRP68, SRP72, SRP9, SRPK1, SRPK2, SRPRA, SRPRB, SRPX, SRRM1, SRRM2, SRRT, SRSF1,
SRSF10, SRSF11, SRSF2, SRSF3, SRSF4, SRSF5, SRSF6, SRSF7, SRSF9, SSB, SSBP1, SSR1, SSR4, SSUH2, ST6GALNAC6, STAB1, STAG1, STAG2, STARD13, STAT1, STAT3, STAU1, STBD1, STIP1, STK10,
STK24, STK3, STK33, STK38, STK38L, STK4, STRAP, STRBP, STXBP1, STXBP5, SUB1, SUCLG1, SUCLG2, SUGT1, SUMO1, SUMO2, SUPT16H, SUPV3L1, SURF4, SVIL, SVOPL, SYK, SYMPK, SYN2, SYNCRIP,
SYNE1, SYNPO, TAB1, TAF12, TAF15, TAF2, TAF5L, TAF9, TAGLN2, TANC2, TANK, TAOK1, TAOK2, TARDBP, TBC1D15, TBC1D2B, TBCB, TBCE, TBK1, TBKBP1, TBL1XR1, TBL2, TCF12, TCOF1, TCP1,
TCP11L1, TDG, TECR, TEFM, TENM2, TENM3, TEX10, TEX2, TF, TFAM, TFB2M, TFG, TGM1, TGM3, THAP1, THBS1, THOC1, THOC2, THOC6, THRAP3, TIA1, TIAL1, TIMM50, TJP1, TKT,
TLN1, TLN2, TM4SF1, TMC1, TMED10, TMED2, TMED9, TMEM109, TMEM131L, TMEM160, TMOD3, TMPO, TMPRSS11A, TNFAIP2, TNFRSF18, TNIK, TNK1, TNK2, TNKS, TNPO1, TNR, TNRC6B, TNS2, TOP1, TOP2A,
TOX4, TP53, TP53BP1, TPH1, TPI1, TPM1, TPM2, TPM4, TPP1, TPR, TPX2, TRA2A, TRABD2A, TRAK1, TRAP1, TRIM21, TRIM28, TRIM41, TRIM45, TRIP12, TRIP13, TRMT112, TRMT1L, TRMT6, TRMT61A,
TRPM1, TRPV4, TRRAP, TRUB1, TSG101, TSLIG3A, TSN, TSR1, TSR2, TTBK2, TTC1, TTC27, TTK, TTN, TUBA1A, TUBA1B, TUBA1C, TUBA3C, TUBA3E, TUBA4B, TUBA8, TUBB, TUBB1, TUBB2A, TUBB2B,
TUBB3, TUBB4A, TUBB4B, TUBB6, TUBB8, TUBG1, TUBG2, TUBGCP2, TUBGCP3, TUBGCP4, TUFM, TUT4, TWF1, TWF2, TXN, TXNRD1, U2AF1, U2AF2, U2SURP, UACA, UBA1, UBA5, UBA52, UBASH3B, UBB,
UBC, UBE2K, UBE2L3, UBE2M, UBE2N, UBE2Q1, UBE2S, UBE2V1, UBE3B, UBE3C, UBL4A, UBN1, UBR2, UBR5, UBTF, UCHL1, UCHL5, UFL1, UGDH, UGP2, ULK3, UMPS, UNC45A, UNC80, UPF1,
UPF2, UQCRFS1, USO1, USP10, USP24, USP36, USP39, USP48, USP7, UTP14A, UTP3, UTRN, VAMP2, VASP, VAV1, VAV2, VAV3, VCP, VDAC1, VDAC2, VHL, VIM, VPS33A, VPS33B, VPS35,
VPS36, VPS51, VRK1, VSIG8, VTN, WAPL, WBP2, WBP4, WDFY3, WDR1, WDR11, WDR18, WDR26, WDR33, WDR45B, WDR48, WDR5, WDR6, WDR62, WDR77, WEE1, WIPF1, WIZ, WRNIP1, XDH,
XKRX, XPNPEP3, XPO1, XPO5, XPO6, XPOT, XRCC5, XRCC6, XRN1, XRN2, XYLT1, YAE1, YAF2, YBEY, YBX1, YBX3, YEATS4, YES1, YLPM1, YTHDC2, YTHDF2, YWHAB, YWHAE, YWHAG, YWHAH,
YWHAQ, YWHAZ, YY1, ZAP70, ZBTB18, ZBTB40, ZBTB7C, ZC3H11A, ZC3H15, ZC3H18, ZC3H4, ZC3H7B, ZC3HAV1, ZC3HAV1L, ZC3HC1, ZCCHC3, ZCCHC8, ZFHX3, ZFP91, ZFR, ZNF106, ZNF121, ZNF207, ZNF281, ZNF326,
ZNF354B, ZNF510, ZNF541, ZNF586, ZNF638, ZNF703, ZNF740, ZRANB2, ZYX, ZZEF1

Gene set: TUBA4A
tubulin, alpha 4a. Microtubules of the eukaryotic cytoskeleton perform essential and diverse functions and are composed of a heterodimer of alpha and beta tubulin. The genes encoding these microtubule constituents are part of the tubulin superfamily, which is composed of six distinct families. Genes from the alpha, beta and gamma tubulin families are found in all eukaryotes. The alpha and beta tubulins represent the major components of microtubules, while gamma tubulin plays a critical role in the nucleation of microtubule assembly. There are multiple alpha and beta tubulin genes and they are highly conserved among and between species. This gene encodes an alpha tubulin that is a highly conserved homolog of a rat testis-specific alpha tubulin. Alternatively spliced transcript variants encoding different isoforms have been found for this gene. [provided by RefSeq, Jun 2013] (NCBI Entrez Gene Database, 7277)
Link: http://www.ncbi.nlm.nih.gov/gene/7277
